# ZNF532 (zinc finger protein 532)

Organism: Homo sapiens
Source: ChEA3 tissue library, lung
Content: genes co-expressed with the factor in samples of this tissue

Co-expressed genes (300):
KIF1B ZMYM4 UBN2 GTF2I WDFY3 MTCL2 ZNF608 TTC3 DPY19L3 MIB1 CCDC14 CHD6 MPDZ NREP VCAN UBR5 ZC3H11A ANKRD17 DOCK1 ENAH RBFOX2 NF1 HECTD4 MED13L TCAF1
NBPF9 ARHGAP28 ZMYM2 DOP1A TNKS DICER1 ZNF618 QSER1 TUT4 PGAP1 MDN1 AC240274.1 BPTF TOP2B FREM1 SOX5 FARP1 WASH5P MRTFB IPO9 TP53BP1 ZNF711 PLCG1 SETBP1 CSRNP3
ALMS1 ZNF736 HECTD2 ZNF621 TANC1 BMPR1A PIP4K2B PIEZO2 FAT4 ATG2B SMAD4 ZNF462 BTBD7 ZFYVE16 NSD1 SETD5 PTPRD ACIN1 CAMSAP2 TET1 PTPRS CLASP2 CHD8 CRYBG3 USP24
ZBTB37 NR2C2 ZNF84 ARHGEF12 PTPRG SH3PXD2A STOX2 REV3L GPR161 RASAL2 PRR14L DCHS1 TNRC6A ZBTB40 ZNF587 CTPS2 MTOR DST ADGRA3 CLASP1 TRRAP KIDINS220 FAT1 NPIPA1 SBF2
ANKRD50 MGA NYNRIN SOS1 TSHZ2 SP1 TCF12 UBR3 SIPA1L2 ROBO2 TENM4 TAOK1 MTR HYDIN2 ZKSCAN1 PBRM1 CEP170 PKP4 TCF4 TPR TSC1 KMT2A ZNF609 RP11-1023L17.1 AKAP11
SDK1 ZKSCAN8 HUWE1 SCAF8 KIF26B TEAD2 PRRC2B TRIP12 ZNF423 RBM26 EP300 LAMA4 ZCCHC14 CAMSAP1 KMT2D DOCK7 MICAL3 UNC5C GJC1 CCDC8 NCOA6 ADGRB3 HERC2P9 BAZ2B AFF4
RBM12B ERC1 NDUFS1 CHD7 BRWD3 ARHGAP20 PEG3 ZNF514 MFN1 OBSCN ZNF528 KDM5B MYO1B SUGP2 GUCY1A2 CBX5 MTX3 PRRC2C MEX3A LARGE1 ARHGAP21 USP34 FREM2 MED13 PLEKHA5
SESN3 CACNA1C PIK3C2A LPP DMTF1 EEF2K DYRK1A SMG1 ROBO1 ZFTA CCDC88A APPBP2 ITSN1 ZNF197 PCDHB12 ZMYM3 PLPPR4 RUNX1T1 ZNF730 TRIM24 DIP2C ARHGAP42 DNAJC13 ASH1L NPHP3
TTL TJP1 APC PEAK1 USP46 TFDP2 SZT2 ABI2 ZNF124 NUMA1 KLHL3 PCM1 EDNRA LRP4 DGKH ADGRL3 RFX7 MTAP B3GALT2 KLHL23 ZNF248 SLC35E2B NFIB FUBP1 NOTCH2
FRYL BLTP1 PCNX4 FER KMT2C EPB41L2 PRDM6 GLI3 TRIM44 TSPYL5 OGT FAM171A1 NSUN5P1 MEOX2 SMAD5 DDX17 TEAD1 MED14 TMEM131 MACF1 ZNF704 PTBP2 MMP16 PARD3B YAP1
GOLGA3 TOR1AIP2 ARMCX4 TGFB3 ZNF264 DNAJC10 SNX19 ARID1B FAM168A ARFGEF1 POLE WDR27 HIVEP1 RIC1 TLN2 ZFYVE9 HERC2 CDK13 ZNF354C PFN1P2 COL21A1 EP400 AGO3 FNBP1L RABGAP1
DACT1 KCTD3 EVC SLF2 ZNF300 RERE ZBTB44 RYK RUFY3 AFDN GPATCH2L PCDHGA9 DPY19L4 DTNA ZNF516 DENND2A PLEKHG4B POGZ DYNC2H1 SPIN1 COL16A1 ZNF510 COL3A1 CHD9 CDC42BPA
